Organism: Homo sapiens
Source: Probes & Drugs

Targets (17):
- ALK (ALK receptor tyrosine kinase): biochemical pActivity 8.41; cellular pActivity 8.11
- AXL (AXL receptor tyrosine kinase): biochemical pActivity 6.77
- CCDC6 (coiled-coil domain containing 6): biochemical pActivity 7.36; cellular pActivity 7.36
- EGFR (epidermal growth factor receptor): cellular pActivity 6.46
- ERBB4 (erb-b2 receptor tyrosine kinase 4): cellular pActivity 6.67
- FLT1 (fms related receptor tyrosine kinase 1): cellular pActivity 6.8
- FLT3 (fms related receptor tyrosine kinase 3): cellular pActivity 7.07
- IGF1R (insulin like growth factor 1 receptor): cellular pActivity 7.56
- KCNH2 (potassium voltage-gated channel subfamily H member 2): biochemical pActivity 5.58
- KDR (kinase insert domain receptor): cellular pActivity 6.98
- LTK (leukocyte receptor tyrosine kinase): biochemical pActivity 7.37
- MST1R (macrophage stimulating 1 receptor): cellular pActivity 7.03
- PDGFRA (platelet derived growth factor receptor alpha): cellular pActivity 6.4
- PDGFRB (platelet derived growth factor receptor beta): cellular pActivity 7.19
- RET (ret proto-oncogene): biochemical pActivity 8.39; cellular pActivity 8.39
- SRC (SRC proto-oncogene, non-receptor tyrosine kinase): cellular pActivity 7.12
- TYRO3 (TYRO3 protein tyrosine kinase): cellular pActivity 7.14

Compound: PD128216
